decreased skull ossification
Homo sapiens, Harmonizome dataset HPO Gene-Disease Associations

A reduction in the magnitude or amount of ossification of the skull. (Human Phenotype Ontology, HP_0004331)

Link: http://compbio.charite.de/hpoweb/showterm?id=HP:0004331
Set type: phenotype
Association: gene-phenotype associations by mapping disease genes to disease phenotypes
Measurement: association by data aggregation

Genes (25):
- ALPL (alkaline phosphatase, biomineralization associated)
- ALX4 (ALX homeobox 4)
- ANTXR1 (ANTXR cell adhesion molecule 1)
- COL1A1 (collagen type I alpha 1 chain)
- COL1A2 (collagen type I alpha 2 chain)
- COL2A1 (collagen type II alpha 1 chain)
- CRTAP (cartilage associated protein)
- EXT2 (exostosin glycosyltransferase 2)
- FAM111A (FAM111 trypsin like peptidase A)
- FIG4 (FIG4 phosphoinositide 5-phosphatase)
- HDAC6 (histone deacetylase 6)
- LBR (lamin B receptor)
- LMNA (lamin A/C)
- MPL (MPL proto-oncogene, thrombopoietin receptor)
- NOTCH2 (notch receptor 2)
- P3H1 (prolyl 3-hydroxylase 1)
- PHF21A (PHD finger protein 21A)
- RUNX2 (RUNX family transcription factor 2)
- SEC23A (SEC23 homolog A, COPII component)
- SETBP1 (SET binding protein 1)
- SLC25A19 (solute carrier family 25 member 19)
- TBCE (tubulin folding cofactor E)
- TRIP11 (thyroid hormone receptor interactor 11)
- WNT7A (Wnt family member 7A)
- ZMPSTE24 (zinc metallopeptidase STE24)
